Organism: Mus musculus
Source: miEAA, GO Annotations indirect mature

microRNAs (42):
mmu-miR-106b-5p mmu-miR-1187 mmu-miR-126a-3p mmu-miR-126a-5p mmu-miR-149-5p mmu-miR-155-5p mmu-miR-15a-5p mmu-miR-16-5p mmu-miR-17-5p mmu-miR-181a-5p mmu-miR-1904 mmu-miR-1912-3p mmu-miR-193b-3p mmu-miR-195a-5p mmu-miR-204-5p mmu-miR-20a-5p mmu-miR-210-3p mmu-miR-221-3p mmu-miR-222-3p mmu-miR-3098-3p mmu-miR-3105-3p mmu-miR-340-5p mmu-miR-344d-3p mmu-miR-344e-3p mmu-miR-34a-5p
mmu-miR-410-3p mmu-miR-425-5p mmu-miR-429-3p mmu-miR-449a-5p mmu-miR-466a-5p mmu-miR-466d-5p mmu-miR-466e-5p mmu-miR-466i-5p mmu-miR-466k mmu-miR-466l-5p mmu-miR-466p-5p mmu-miR-497a-5p mmu-miR-503-5p mmu-miR-669a-3-3p mmu-miR-669a-3p mmu-miR-669o-3p mmu-miR-9-5p

microRNA set: lymphoid progenitor cell differentiation (GO:0002320)
